Organism: Homo sapiens
Source: Human Protein Atlas

Genes (21):
AQP9, PADI4, NLRP12, CXCR2, FCAR, TREM1, ADGRG3, APOBEC3A, CXCR1, MCEMP1, FCGR3B, CSF3R, CD177, CEACAM3, MMP25, GLT1D1, FFAR2, S100A8, NFE2, S100A12, PROK2

Gene class: Stomach - Neutrophils (cell type enriched in tissue)
